MHC class I protein complex (GO:0042612)
Mus musculus, miEAA, GO Annotations indirect mature

microRNAs (39):
mmu-miR-105 mmu-miR-126a-5p mmu-miR-148a-3p mmu-miR-148b-3p mmu-miR-150-5p mmu-miR-152-3p mmu-miR-181a-5p mmu-miR-181b-5p mmu-miR-181c-5p mmu-miR-181d-5p mmu-miR-1960 mmu-miR-1968-5p mmu-miR-291a-3p mmu-miR-291a-5p mmu-miR-291b-5p mmu-miR-294-3p mmu-miR-295-3p mmu-miR-302a-3p mmu-miR-302b-3p mmu-miR-302d-3p mmu-miR-3058-5p mmu-miR-3074-1-3p mmu-miR-3110-5p mmu-miR-324-3p mmu-miR-328-3p
mmu-miR-331-3p mmu-miR-335-5p mmu-miR-3473c mmu-miR-3473d mmu-miR-378a-3p mmu-miR-409-3p mmu-miR-486a-5p mmu-miR-486b-5p mmu-miR-509-5p mmu-miR-5125 mmu-miR-5127 mmu-miR-673-3p mmu-miR-674-5p mmu-miR-712-5p
